Organism: Homo sapiens
Source: Harmonizome dataset HMDB Metabolites of Enzymes
Set type: metabolite
Association: protein-metabolite associations by manual literature curation
Measurement: association by literature curation

Genes (34):
- APOA1 (apolipoprotein A1)
- APOA4 (apolipoprotein A4)
- APOA5 (apolipoprotein A5)
- APOB (apolipoprotein B)
- APOC3 (apolipoprotein C3)
- APOE (apolipoprotein E)
- CD36 (CD36 molecule (CD36 blood group))
- CEL (carboxyl ester lipase)
- CES1 (carboxylesterase 1)
- CETP (cholesteryl ester transfer protein)
- CPT1A (carnitine palmitoyltransferase 1A)
- CPT1B (carnitine palmitoyltransferase 1B)
- CPT2 (carnitine palmitoyltransferase 2)
- DGAT1 (diacylglycerol O-acyltransferase 1)
- DGAT2 (diacylglycerol O-acyltransferase 2)
- LIPA (lipase A, lysosomal acid type)
- LIPC (lipase C, hepatic type)
- LIPE (lipase E, hormone sensitive type)
- LIPF (lipase F, gastric type)
- LIPG (lipase G, endothelial type)
- LPL (lipoprotein lipase)
- MGLL (monoglyceride lipase)
- MOGAT1 (monoacylglycerol O-acyltransferase 1)
- MOGAT2 (monoacylglycerol O-acyltransferase 2)
- MOGAT3 (monoacylglycerol O-acyltransferase 3)
- MTTP (microsomal triglyceride transfer protein)
- P4HB (prolyl 4-hydroxylase subunit beta)
- PLB1 (phospholipase B1)
- PNLIP (pancreatic lipase)
- PNLIPRP1 (pancreatic lipase related protein 1)
- PNLIPRP2 (pancreatic lipase related protein 2 (gene/pseudogene))
- PNPLA3 (patatin like domain 3, 1-acylglycerol-3-phosphate O-acyltransferase)
- PNPLA4 (patatin like domain 4, phospholipase and triacylglycerol lipase)
- SLC27A1 (solute carrier family 27 member 1)

Gene set: TG(20:2n6/18:3(6Z,9Z,12Z)/18:3(9Z,12Z,15Z))
Link: http://www.hmdb.ca/metabolites/HMDB53478
